GO Biological Process Annotations 2015
Organism: Homo sapiens
Source: Harmonizome

regulation of centromere complex assembly: RB1, RNF4, SENP6
  Any process that modulates the rate, frequency, or extent of centromere complex assembly, the aggregation, arrangement and bonding together of proteins and centromeric DNA molecules to form a centromeric protein-DNA complex. (Gene Ontology, GO_0090230)
arabinose metabolic process: OTOG
  The chemical reactions and pathways involving arabinose, arabino-pentose. L-Arabinose occurs both free, for example in the heartwood of many conifers, and in the combined state, as a constituent of plant hemicelluloses, bacterial polysaccharides etc. D-arabinose is a constituent of arabinonucleosides. (Gene Ontology, GO_0019566)
atrial septum development: ANK2, DAND5, GJA5, NKX2-5, NPHP3
  The progression of the atrial septum over time, from its initial formation to the mature structure. (Gene Ontology, GO_0003283)
actin rod assembly: HSP90B1, PDXP
  The assembly of actin rods, a cellular structure consisting of parallel, hexagonally arranged actin tubules. (Gene Ontology, GO_0031247)
selenium compound metabolic process: SEPHS2, SELENOP
  The chemical reactions and pathways involving compounds that contain selenium, such as selenocysteine. (Gene Ontology, GO_0001887)
basement membrane assembly: PLOD3, RAMP2
  The aggregation, arrangement and bonding together of a set of components to form a basement membrane, a part of the extracellular region that consists of a thin layer of dense material found in various animal tissues interposed between the cells and the adjacent connective tissue. (Gene Ontology, GO_0070831)
putrescine metabolic process: AGMAT, ODC1, PAOX, SAT1, SAT2
  The chemical reactions and pathways involving putrescine, 1,4-diaminobutane; putrescine can be formed by decarboxylation of ornithine and is the metabolic precursor of spermidine and spermine. (Gene Ontology, GO_0009445)
cell-cell adhesion mediated by integrin: ADAM9, ITGA5, ITGB1, L1CAM, NPNT
  The attachment of one cell to another cell via an integrin, a heterodimeric adhesion receptor formed by the non-covalent association of particular alpha and beta subunits. (Gene Ontology, GO_0033631)
dorsal aorta development: NKX3-1
  The progression of the dorsal aorta over time, from its initial formation to the mature structure. The dorsal aorta is a blood vessel in a single-pass circulatory system that carries oxygenated blood from the gills to the rest of the body. In a single-pass circulatory system blood passes once through the heart to supply the body once. (Gene Ontology, GO_0035907)
d-xylose metabolic process: DCXR, DHDH, XYLB
  The chemical reactions and pathways involving D-xylose, a naturally occurring plant polysaccharide. (Gene Ontology, GO_0042732)
phosphagen metabolic process: CKM
  The chemical reactions and pathways involving phosphagen, any of a group of guanidine phosphates that occur in muscle and can be used to regenerate ATP from ADP during muscular contraction. (Gene Ontology, GO_0006599)
loop of henle development: DLL1, JAG1, POU3F3, WNT7B
  The process whose specific outcome is the progression of the loop of Henle over time, from its formation to the mature structure. The loop of Henle is a nephron tubule that connects the proximal convoluted tubule to the distal convoluted tubule. (Gene Ontology, GO_0072070)
lung saccule development: CREB1, FGF10, GATA6, LTBP3, NKX2-1
  The biological process whose specific outcome is the progression of a lung saccule from an initial condition to its mature state. The lung saccule is the primitive gas exchange portion of the lung composed of type I and type II cells. (Gene Ontology, GO_0060430)
interferon-beta production: IRF7, STING1, TRIM56
  The appearance of interferon-beta due to biosynthesis or secretion following a cellular stimulus, resulting in an increase in its intracellular or extracellular levels. (Gene Ontology, GO_0032608)
quinolinate metabolic process: ACMSD, HAAO, HTT, KMO, KYNU, QPRT
  The chemical reactions and pathways involving quinolinate, the anion of quinolinic acid, also known as 2,3-pyridinedicarboxylic acid. (Gene Ontology, GO_0046874)
vitamin e biosynthetic process: PLTP
  The chemical reactions and pathways resulting in the formation of vitamin E, tocopherol, which includes a series of eight structurally similar compounds. Alpha-tocopherol is the most active form in humans and is a powerful biological antioxidant. (Gene Ontology, GO_0010189)
succinyl-coa metabolic process: ACOT4, OGDH, SUCLA2, SUCLG1, SUCLG2
  The chemical reactions and pathways involving succinyl-CoA, a compound composed of the monovalent acyl group 3-carboxypropanoyl, derived from succinic acid by loss of one OH group, linked to coenzyme A. (Gene Ontology, GO_0006104)
homoiothermy: DBH, MC3R
  Any homoeostatic process in which an organism maintains its internal body temperature at a relatively constant value. This is achieved by using metabolic processes to counteract fluctuations in the temperature of the environment. (Gene Ontology, GO_0042309)
cranial ganglion development: NRP1, SEMA3A, SIX1, SIX4
  The process whose specific outcome is the progression of a cranial ganglion over time, from its formation to the mature structure. (Gene Ontology, GO_0061550)
regulation of mrna modification: BAG4
  Any process that modulates the rate, frequency, or extent of the covalent alteration of one or more nucleotides within an mRNA molecule to produce an mRNA molecule with a sequence that differs from that coded genetically. (Gene Ontology, GO_0090365)
isoleucine metabolic process: BCAT2, GHR, STAT5A, STAT5B
  The chemical reactions and pathways involving isoleucine, (2R*,3R*)-2-amino-3-methylpentanoic acid. (Gene Ontology, GO_0006549)
bronchus development: BMP4, WNT7B
  The biological process whose specific outcome is the progression of a bronchus from an initial condition to its mature state. This process begins with the formation of the bronchus and ends with the mature structure. The bronchus is the portion of the airway that connects to the lungs. (Gene Ontology, GO_0060433)
left lung development: SHH
  The biological process whose specific outcome is the progression of a left lung from an initial condition to its mature state. This process begins with the formation of the left lung and ends with the mature structure. The left lung is the lung which is on the left side of the anterior posterior axis looking from a dorsal to ventral aspect. (Gene Ontology, GO_0060459)
hydrogen sulfide metabolic process: CTH, ETHE1, MPST, SQOR
  The chemical reactions and pathways involving hydrogen sulfide, H2S. (Gene Ontology, GO_0070813)
ires-dependent translational initiation: DENR, EIF2D, EIF4EBP1, MCTS1, RBM4
  The process where translation initiation recruits the 40S ribosomal subunits via an internal ribosome entry segment (IRES) before an AUG codon is encountered in an appropriate sequence context to initiate mRNA translation. (Gene Ontology, GO_0002192)
nor-spermidine metabolic process: SAT2
  The chemical reactions and pathways involving nor-spermidine, a compound related to spermidine, N-(3-aminopropyl)-1,4-diaminobutane. (Gene Ontology, GO_0046204)
forebrain astrocyte development: NF1
  The process aimed at the progression of an astrocyte that resides in the forebrain, from initial commitment of the cell to its fate, to the fully functional differentiated cell. An astrocyte is the most abundant type of glial cell. Astrocytes provide support for neurons and regulate the environment in which they function. (Gene Ontology, GO_0021897)
dtmp metabolic process: TYMS
  The chemical reactions and pathways involving dTMP, deoxyribosylthymine monophosphate (2'-deoxyribosylthymine 5'-phosphate). (Gene Ontology, GO_0046073)
macula densa development: POU3F3
  The process whose specific outcome is the progression of the macula densa over time, from its formation to the mature structure. The macula densa is an area of specialized cells in the distal tubule that makes contact with the vascular pole of the glomerulus. (Gene Ontology, GO_0072024)
tetraterpenoid metabolic process: BCO2
  The chemical reactions and pathways involving tetraterpenoid compounds, terpenoids with eight isoprene units. (Gene Ontology, GO_0016108)
